Organism: Gallus gallus
Source: Gene Ontology annotations
Aspect: biological process
Evidence codes: IEA electronic annotation

Genes annotated directly (1):
- TNFAIP6 (TNF alpha induced protein 6): involved in, IEA

GO term: fibronectin fibril organization
A process that is carried out at the cellular level which results in the assembly, arrangement of constituent parts, or disassembly of a fibronectin fibril.
Identifier: GO:1905590
Parent terms: is a supramolecular fiber organization
